microRNA set: NONMMUG005427
Species: Mus musculus
Database: miEAA, NPInter mature

microRNAs (64):
- mmu-miR-10a-5p
- mmu-miR-10b-5p
- mmu-miR-1192
- mmu-miR-1193-3p
- mmu-miR-1224-5p
- mmu-miR-129-2-3p
- mmu-miR-1298-5p
- mmu-miR-135a-5p
- mmu-miR-135b-5p
- mmu-miR-136-5p
- mmu-miR-140-5p
- mmu-miR-141-3p
- mmu-miR-143-3p
- mmu-miR-149-5p
- mmu-miR-16-5p
- mmu-miR-181a-5p
- mmu-miR-181b-5p
- mmu-miR-181c-5p
- mmu-miR-181d-5p
- mmu-miR-185-5p
- mmu-miR-186-5p
- mmu-miR-192-5p
- mmu-miR-1928
- mmu-miR-195a-5p
- mmu-miR-1961
- mmu-miR-196a-5p
- mmu-miR-196b-5p
- mmu-miR-199a-5p
- mmu-miR-199b-5p
- mmu-miR-200a-3p
- mmu-miR-202-5p
- mmu-miR-215-5p
- mmu-miR-216a-5p
- mmu-miR-218-5p
- mmu-miR-290a-5p
- mmu-miR-292a-5p
- mmu-miR-293-5p
- mmu-miR-320-3p
- mmu-miR-326-3p
- mmu-miR-330-5p
- mmu-miR-338-3p
- mmu-miR-339-5p
- mmu-miR-370-3p
- mmu-miR-377-3p
- mmu-miR-384-3p
- mmu-miR-411-3p
- mmu-miR-493-3p
- mmu-miR-495-3p
- mmu-miR-501-3p
- mmu-miR-5127
- mmu-miR-532-5p
- mmu-miR-551b-3p
- mmu-miR-6339
- mmu-miR-6370
- mmu-miR-6386
- mmu-miR-6901-5p
- mmu-miR-7002-3p
- mmu-miR-7220-3p
- mmu-miR-7239-3p
- mmu-miR-760-3p
- mmu-miR-7a-5p
- mmu-miR-7b-5p
- mmu-miR-876-5p
- mmu-miR-98-5p
